Set: HP_UNICORONAL_SYNOSTOSIS
Species: Homo sapiens
Database: MSigDB 2026.2.Hs, Human Phenotype Ontology
Description: Unicoronal synostosis. Synostosis affecting only one of the coronal sutures. [https://orcid.org/0000-0002-2972-5481]
Exact source: HP:0011315

Members (8):
- CEP120 (centrosomal protein 120)
- DHRS3 (dehydrogenase/reductase 3)
- MSX2 (msh homeobox 2)
- PIGO (phosphatidylinositol glycan anchor biosynthesis class O)
- SMO (smoothened, frizzled class receptor)
- TCF12 (transcription factor 12)
- TWIST1 (twist family bHLH transcription factor 1)
- ZEB2 (zinc finger E-box binding homeobox 2)
